Anaplastic astrocytoma
Homo sapiens, DisGeNET, all sources

UMLS: C0334579
Class: Neoplastic Process

Score 0.3 or more (28):
BRAF, IDH1, IDH2, TP53, HIF1A, MET, ESR1, MMP9, NOTCH2, PTPN11, ACVR1, AR, ESR2, FGFR1, HGF, KRAS, MMP3, NF1, NOTCH1, NTRK2, NCOA3, LATS1, NDRG1, DLL3, HEY1,
HEY2, LATS2, KIAA1549

Score 0.1 to 0.3 (3):
CDKN2A, EGFR, MGMT

Score below 0.1, mostly text-mined (171):
PTEN, MKI67, VEGFA, MIB1, MDM2, PLAU, H3P10, CDK4, IFNB1, ABCB1, ADM, APOD, ATRX, BCL2, CDK2, CDKN2B, CHI3L1, DMBT1, FGFR4, FOXM1, H3-3A, H3-3B, IL4, MMP2, SOX2,
TP73, HMGA2, OLIG2, APTX, ABR, AKT1, ANXA2, AQP4, AREG, ASCL1, ATP1B2, ATP2A2, CCND1, BCL6, CASP9, CAV1, CCND2, CD68, CD70, CD74, ADGRE5, CDK6, COL1A1, KLF6, COX8A,
CRYAB, CCN2, CTSD, CYC1, DCC, DCX, DLG3, DUSP4, TYMP, EGF, ELF3, EPHA1, ERBB2, ERCC1, ETS1, F3, FABP7, FGF2, FGFR2, FOLH1, G6PD, GATA6, GRIA1, GSTP1, GSTT1,
HTC2, IGF1, IGFBP2, IGFBP5, CXCL8, ITGA5, ITGAV, KIFC1, LAMC1, MAP2, MDM4, ABCC1, MSH2, MSH4, MYCN, NOS1, NOS2, PRDX1, SERPINE1, PCNA, PDGFRB, PGR, PIK3CA, PIK3CB, PIK3CD,
PIK3CG, PODXL, POU1F1, MAP2K1, MAP2K7, PROX1, PTGDS, RAF1, RB1, ROS1, S100A4, SAI1, CXCL12, SCG5, SLC1A2, SLC20A1, SMARCE1, SOD2, SPP1, STAT3, TRBV20OR9-2, THBS1, TOP2A, VIM, VTN,
ADAM12, ATRN, PEA15, RNMT, TNFRSF10A, TSC22D1, KLF4, CD163, PIEZO1, MTSS1, KIF14, SCO2, TFG, LRRN2, ATG7, PDPN, SPINT2, HPSE, METAP2, SETX, TBC1D9, SMUG1, GPR162, TMEM97, SETD2,
ADGRE2, APIP, RASD1, RTEL1, CDCA7L, KIF15, NDRG2, MMP25, MARCKSL1, SLTM, WLS, ARHGAP24, PYGO2, ATP23, SLC38A5, TNFRSF13C, ZAR1, CEP85L, MIR335, MIR504, LOC110806263
